Organism: Xenopus laevis
Source: Gene Ontology annotations
Aspect: cellular component
Evidence codes: IEA electronic annotation

Genes annotated directly (1):
- cfap410.S (cilia and flagella associated protein 410 S homeolog): located in, IEA

Further genes annotated to more specific terms (26):
- sag.L (S-antigen visual arrestin L homeolog)
- rho.2.L (rhodopsin, gene 2 L homeolog)
- ocrl.S (oculocerebrorenal syndrome of Lowe S homeolog)
- gnaq.L (guanine nucleotide binding protein (G protein), q polypeptide L homeolog)
- guca1a.L (guanylate cyclase activator 1A L homeolog)
- wdr19.L (WD repeat domain 19 L homeolog)
- ocrl.L (oculocerebrorenal syndrome of Lowe L homeolog)
- pdc.L (phosducin L homeolog)
- topors.S (topoisomerase I binding, arginine/serine-rich, E3 ubiquitin protein ligase S homeolog)
- guca1c.S (guanylate cyclase activator 1C S homeolog)
- sag.S (S-antigen visual arrestin S homeolog)
- arl3.S (ARF like GTPase 3 S homeolog)
- cib2.L (calcium and integrin binding family member 2 L homeolog)
- lyar.L (Ly1 antibody reactive L homeolog)
- gna11.S (guanine nucleotide binding protein (G protein), alpha 11 (Gq class) S homeolog)
- gnaq.S (guanine nucleotide binding protein (G protein), q polypeptide S homeolog)
- guca1a.S (guanylate cyclase activator 1A S homeolog)
- guca1c.L (guanylate cyclase activator 1C L homeolog)
- magi2.S (membrane associated guanylate kinase, WW and PDZ domain containing 2 S homeolog)
- guca1bl.S (guanylate cyclase activator 1B like S homeolog)
- cib2.S (calcium and integrin binding family member 2 S homeolog)
- vcan.L (versican L homeolog)
- guca1al.L (guanylate cyclase activator 1A like L homeolog)
- arr3.L (arrestin 3, retinal (X-arrestin) L homeolog)
- gna11.L (guanine nucleotide binding protein (G protein), alpha 11 (Gq class) L homeolog)
- topors.L (topoisomerase I binding, arginine/serine-rich, E3 ubiquitin protein ligase L homeolog)

GO term: photoreceptor cell cilium
A specialised 9+0 non-motile cilium found in photoreceptor cells. A ciliary transition zone called 'photoreceptor connecting cilium' links the photoreceptor outer segment to the inner segment.
Identifier: GO:0097733
Synonyms: photoreceptor cilium
Parent terms: is a neuron projection; is a 9+0 non-motile cilium
Child terms with annotated genes: photoreceptor outer segment (23); photoreceptor connecting cilium (3)
